# small placenta

Organism: Mus musculus (genes given as human orthologs)
Source: Harmonizome dataset MPO Gene-Phenotype Associations
Set type: phenotype
Association: gene-phenotype associations from phenotyping studies of knockout mice
Measurement: association by various assays depending on phenotype

Reduced size of the placenta. (Human Phenotype Ontology, HP_0006266)

Genes (59):
- ADM (adrenomedullin)
- AGO2 (argonaute RISC catalytic component 2)
- AKT1 (AKT serine/threonine kinase 1)
- ALKBH1 (alkB homolog 1, histone H2A dioxygenase)
- AMOT (angiomotin)
- ARID1A (AT-rich interaction domain 1A)
- BIRC6 (baculoviral IAP repeat containing 6)
- BRAF (B-Raf proto-oncogene, serine/threonine kinase)
- C3 (complement C3)
- CBS (cystathionine beta-synthase)
- CELF1 (CUGBP Elav-like family member 1)
- CHM (CHM Rab escort protein)
- CHTOP (chromatin target of PRMT1)
- CIRSR (corepressor of RBPJ and splicing regulator)
- CUL4B (cullin 4B)
- DPH3 (diphthamide biosynthesis 3)
- EGFR (epidermal growth factor receptor)
- EHMT2 (euchromatic histone lysine methyltransferase 2)
- ELAVL1 (ELAV like RNA binding protein 1)
- ELP1 (elongator acetyltransferase complex subunit 1)
- EPCAM (epithelial cell adhesion molecule)
- ERN1 (endoplasmic reticulum to nucleus signaling 1)
- FBXW8 (F-box and WD repeat domain containing 8)
- FGG (fibrinogen gamma chain)
- FOS (Fos proto-oncogene, AP-1 transcription factor subunit)
- FZR1 (fizzy and cell division cycle 20 related 1)
- G6PD (glucose-6-phosphate dehydrogenase)
- GAB1 (GRB2 associated binding protein 1)
- GJB3 (gap junction protein beta 3)
- GJB5 (gap junction protein beta 5)
- GJC1 (gap junction protein gamma 1)
- GRB10 (growth factor receptor bound protein 10)
- HGF (hepatocyte growth factor)
- HSD17B2 (hydroxysteroid 17-beta dehydrogenase 2)
- IGF2 (insulin like growth factor 2)
- IGF2BP1 (insulin like growth factor 2 mRNA binding protein 1)
- JUP (junction plakoglobin)
- KCNQ1OT1 (KCNQ1 opposite strand/antisense transcript 1)
- LLGL2 (LLGL scribble cell polarity complex component 2)
- MAP2K1 (mitogen-activated protein kinase kinase 1)
- MEG3 (maternally expressed 3)
- MEST (mesoderm specific transcript)
- MET (MET proto-oncogene, receptor tyrosine kinase)
- NPM1 (nucleophosmin 1)
- NSDHL (NAD(P) dependent 3-beta-hydroxysteroid dehydrogenase NSDHL)
- PEG10 (paternally expressed 10)
- PGF (placental growth factor)
- PLK2 (polo like kinase 2)
- PON3 (paraoxonase 3)
- PTP4A2 (protein tyrosine phosphatase 4A2)
- RAF1 (Raf-1 proto-oncogene, serine/threonine kinase)
- RAPGEF2 (Rap guanine nucleotide exchange factor 2)
- RICTOR (RPTOR independent companion of MTOR complex 2)
- RTL1 (retrotransposon Gag like 1)
- SENP2 (SUMO specific peptidase 2)
- SNX13 (sorting nexin 13)
- SSR3 (signal sequence receptor subunit 3)
- STK11 (serine/threonine kinase 11)
- UTF1 (undifferentiated embryonic cell transcription factor 1)

Link: http://www.informatics.jax.org/searches/Phat.cgi?id=MP:0004259
